Organism: Homo sapiens
Source: Enrichr library Virus-Host PPI P-HIPSTer 2020
Set type: human proteins that interact, or are predicted to interact, with a virus or viral protein
Resource: http://phipster.org/

Genes (11):
ESR1, GRB2, SFN, STAT1, STAT3, YWHAB, YWHAE, YWHAG, YWHAH, YWHAQ, YWHAZ

Set: Human parainfluenza virus 4b HN protein
